ZNF420 (zinc finger protein 420)
Homo sapiens, ChEA3 tissue library, upper GI

Content: genes co-expressed with the factor in samples of this tissue

Co-expressed genes (300):
AP002381.2, FAM86LP, RPSAP74, KRR1P1, MTATP6P27, TRIM60P14, BRINP2, RP11-654E17.2, APOOP5, NEK9, CTD-2235C13.1, CHEK1, RP11-481K9.4, FTH1P1, SELENOV, RP11-190C22.1, CBX1P2, RPL23AP97, NDUFA3P3, RP11-452K12.6, AC069154.4, MPPED1, DAOA, IL1RAPL2, ITPRID1,
RPL10L, RP3-454G6.2, FHL5, RPL29P14, WASF4P, RFXAP, KNTC1, APOF, RHEBP2, USP37, WTAPP1, EZH2, RPL31P1, RPL10AP5, MED31, RPS26P11, CTB-1048E9.7, ZNF860, RPS24P16, RP11-389O22.5, P4HA3, ZFP69B, AL049829.1, DHFR, KCNA1,
RPL21P3, PMS2P2, GUCA1A, NKD2, CFHR3, APOBEC2, RPS26P54, RPL35P9, HACL1, XRCC1, ZNF887P, SNAI1, SLC25A18, CHTOP, C8orf48, RP4-740C4.5, MEX3B, RNASEL, DDN, TYMS, EFEMP2, MPIG6B, DNAJC9, RP1-22N22.1, RPL35AP26,
DNAJC14, CCDC28A-AS1, C3orf62, METTL15P1, CTC-425K20.1, ADORA3, SLC35F1, APOC4, PSMD10P2, MED17, PTPRA, RAD54B, TMEM243, SAC3D1, RIPPLY3, RPL21P110, MTCO1P42, RP11-54O7.10, PCLAF, OR7E47P, CNST, RP11-74C1.2, AZU1, DPPA3, RP11-567M21.3,
KCNIP3, RP11-685B14.3, MTCO2P20, RP11-524C21.1, EIF3KP2, RP3-419C19.2, AC015922.5, RPL5P2, RP11-263K19.8, AL590762.7, ASF1B, RP11-51L5.5, NSMAF, EPM2A, AC013470.8, RASL11B, HIVEP1, USP50, MED7, PIP4K2A, REV1, CABLES2, CPB2, XKR5, SPATA3,
TPK1, POMC, RP11-170M17.2, CENPU, MBLAC1, NME9, TTLL6, DYRK4, TSPAN11, H4C3, RGPD2, FAM186A, CORT, RYBP, IMPG2, LMNTD1, HSPH1, ADH4, RP11-170N16.2, DSTNP1, ASTE1, CYP21A2, RP5-1052I5.2, TNXA, MTCYBP19,
MTND5P29, CENPO, C5orf34, ODAD2, PABIR3, AC091633.2, LRRTM3, RPL29P33, RPL21P126, CCL26, RHNO1, RP11-481A20.10, HNRNPA1P14, CNEP1R1, NAALADL1, KREMEN2, ZNF711, TCEAL3, RP11-473O4.1, RP1-179N16.3, WDR41, RARB, CTD-2013N17.1, PLGLA, SRSF3,
PCGF1, RP11-54D18.2, CFAP206, E2F2, KCNJ8, CYP7A1, ENPP7P8, COQ7, CUEDC2, ATRIP, DRC8, ATAD2, ELOA3BP, ZNF561, OSCP1, TLCD3B, MICA, CNP, SPATA7, AC243756.1, SLC39A3, AGBL2, AC007790.4, HSFX2, RPL29P2,
CDA, RP11-169L17.3, HEYL, LAT, CFAP91, RP11-49K24.6, CENPS-CORT, ISLR, SLC41A3, RP4-756H11.5, RP11-340E6.1, FOXD4L5, RP11-196G11.1, ECM2, AP000797.2, TPM4P1, ZNF681, CC2D1B, CCL8, RIT2, DDX12P, SPAG11B, AC073900.4, CEP128, RP11-8L18.2,
PAXIP1, SRSF4, TRPM3, FTH1P23, ANKRD66, PALD1, STYXL2, HMGB1P1, TMEM204, RP11-763B22.3, AGAP7P, PGBDF, HSP90AA1, TMEM186, SEC14L5, RP11-124L9.1, RPL21P119, HSPA13, TAS2R14, RPL34P18, TEAD4, YPEL2, MMS22L, FBLN5, ZNF229,
RP1-95L4.3, FSD1, TBX22, UBBP5, GSDME, CFAP47, ELP2, LRRC71, TOGARAM2, RFX2, SDR39U1, CDC6, RMC1, SCRG1, TRAF3IP3, CPM, PRPF38A, EFHC1, NPM1P52, PITPNM2, LRMDA, HNRNPA1P16, RP11-713H12.1, LIG1, ZNF202,
HSPE1P25, KRT18P4, TMEM174, CIB4, CAMK2N2, RP5-988G15.1, RP11-481N16.1, ACAA2, CCDC51, CCDC18, FGFBP2, RP11-21M7.2, SFT2D3, DDX50P1, ARHGAP33, RPA3, MAP3K19, RPL12P26, LUZP4P1, SLC9D1, RP11-382N13.1, ADCY2, POLR3C, HMGN1P15, LPA
